# PRDM14 (PR/SET domain 14) (part 3 of 3)

Organism: Homo sapiens
Source: TFLink, small- and large-scale evidence

Targets, continued:
RAB22A, RAB23, RAB25, RAB27A, RAB29, RAB2B, RAB30, RAB31, RAB33A, RAB37, RAB3GAP2, RAB40C, RAB42, RAB4B, RAB5IF, RAB8A, RAB8B, RABEP2, RABEPK, RABGEF1, RABL2A, RABL2B, RABL3, RABL6, RAC1,
RAC3, RACK1, RAD1, RAD17, RAD18, RAD51, RAD51AP1, RAD51AP2, RAD51B, RAD52, RAD54B, RAD9A, RAET1E, RAG1, RAI1, RAI14, RALA, RALB, RALGAPA2, RALGAPB, RALGPS1, RALY, RALYL, RAMAC, RANBP10,
RANBP17, RANBP9, RANGAP1, RANGRF, RAP1B, RAP1GAP, RAP1GAP2, RAP1GDS1, RAP2A, RAP2B, RAP2C, RAPGEF1, RAPGEF2, RAPGEF5, RAPH1, RAPSN, RARA, RARG, RARRES1, RARRES2, RARS1, RARS2, RASA1, RASAL2, RASD1,
RASD2, RASEF, RASGEF1A, RASGEF1B, RASGRF1, RASGRP2, RASIP1, RASL10B, RASL11A, RASL11B, RASL12, RASSF10, RASSF4, RASSF5, RASSF8, RB1, RB1CC1, RBAK, RBAK-RBAKDN, RBBP4, RBBP6, RBBP7, RBBP8NL, RBCK1, RBFOX1,
RBFOX2, RBFOX3, RBKS, RBL1, RBM10, RBM14, RBM15, RBM17, RBM18, RBM19, RBM20, RBM23, RBM24, RBM27, RBM39, RBM4, RBM45, RBM4B, RBM8A, RBMS1, RBMS3, RBP5, RBPJ, RBPMS, RBPMS2,
RBSN, RC3H1, RCAN1, RCAN2, RCAN3, RCBTB2, RCC1, RCC2, RCCD1, RCE1, RCN2, RCOR2, RCSD1, RDH10, RDH14, RDH5, RDX, RECQL5, REDIC1, REEP1, REEP3, REEP6, REG3G, REL, RELA,
RELN, RELT, REM1, REN, RENBP, REPIN1, REPS1, RER1, RERE, RERG, RERGL, RESF1, REST, RET, RETREG1, RETSAT, REV3L, REXO1, REXO4, RFC2, RFC3, RFC4, RFFL, RFLNA, RFNG,
RFTN1, RFTN2, RFX1, RFX3, RFX4, RFX6, RFXANK, RGL1, RGL3, RGMA, RGMB, RGPD4, RGR, RGS10, RGS16, RGS18, RGS2, RGS20, RGS3, RGS5, RGS6, RGS9, RGS9BP, RGSL1, RHBDD2,
RHBDD3, RHBDF1, RHBDF2, RHBDL1, RHBG, RHCE, RHCG, RHEB, RHNO1, RHOA, RHOB, RHOBTB2, RHOBTB3, RHOC, RHOD, RHOF, RHOG, RHOQ, RHOT1, RHOT2, RHOU, RHPN2, RIBC1, RIBC2, RIC1,
RIC8A, RIC8B, RICTOR, RIF1, RIIAD1, RILP, RILPL2, RIMBP2, RIMKLA, RIMKLB, RIMS1, RIMS3, RING1, RINL, RINT1, RIOK1, RIOK2, RIPK1, RIPK4, RIPOR2, RIPPLY3, RIT1, RIT2, RITA1, RLF,
RLN2, RMDN1, RMI1, RMND1, RMND5B, RNASE11, RNASE4, RNASE6, RNASE8, RNASE9, RNASEH1, RNASEH2B, RNASEK, RNASEK-C17orf49, RNASEL, RNASET2, RND2, RNF103, RNF112, RNF115, RNF121, RNF126, RNF130, RNF141, RNF144A,
RNF144B, RNF151, RNF152, RNF157, RNF168, RNF170, RNF182, RNF186, RNF187, RNF19A, RNF19B, RNF2, RNF207, RNF213, RNF214, RNF216, RNF220, RNF223, RNF24, RNF25, RNF26, RNF31, RNF32, RNF38, RNF4,
RNF41, RNF6, RNF8, RNFT2, RNGTT, RNLS, RNPS1, ROBO1, ROBO2, ROBO3, ROBO4, ROCK1, ROM1, ROPN1L, ROR1, ROR2, RORA, RORB, RP9, RPA1, RPA2, RPAIN, RPAP2, RPGRIP1, RPH3A,
RPH3AL, RPIA, RPL10A, RPL10L, RPL11, RPL12, RPL13, RPL13A, RPL18, RPL22, RPL26, RPL26L1, RPL27, RPL28, RPL34, RPL35, RPL36A, RPL36A-HNRNPH2, RPL36AL, RPL37, RPL39L, RPL5, RPL6, RPL7, RPL7L1,
RPL8, RPLP1, RPLP2, RPN1, RPN2, RPP14, RPP25, RPP38, RPP40, RPRD1B, RPRML, RPS10, RPS10-NUDT3, RPS11, RPS14, RPS15, RPS16, RPS19, RPS2, RPS20, RPS21, RPS25, RPS27, RPS27L, RPS29,
RPS3, RPS3A, RPS6KA1, RPS6KA2, RPS6KA3, RPS6KA4, RPS6KB2, RPS6KC1, RPS7, RPS8, RPTOR, RPUSD1, RPUSD4, RRAGC, RRAGD, RRAS, RRAS2, RRBP1, RREB1, RRM2, RRM2B, RRP15, RRP1B, RRP8, RRP9,
RSAD2, RSF1, RSPH14, RSPH6A, RSPO1, RSPO2, RSPO4, RSPRY1, RSRP1, RTBDN, RTEL1, RTEL1-TNFRSF6B, RTF2, RTKN, RTL10, RTL4, RTL5, RTL8B, RTN2, RTN3, RTN4, RTN4IP1, RTN4RL1, RTN4RL2, RTP5,
RUBCN, RUFY2, RUFY4, RUMY1, RUNDC1, RUNDC3A, RUNX1, RUNX1T1, RUNX2, RUNX3, RUSC1, RUSF1, RWDD1, RWDD2A, RXFP1, RXFP4, RXRA, RXRG, RYBP, RYK, RYR2, RYR3, S100A1, S100A10, S100A11,
S100A13, S100A14, S100A16, S100A2, S100A3, S100A4, S100A6, S100G, S1PR1, SAC3D1, SACK1D, SACK1F, SACK1G, SACS, SAE1, SAFB, SAFB2, SALL1, SALL2, SALL3, SAMD10, SAMD11, SAMD12, SAMD13, SAMD14,
SAMD3, SAMD4A, SAMD5, SAMHD1, SAMM50, SANBR, SAP130, SAP25, SAR1A, SARM1, SARS1, SARS2, SART1, SART3, SASH1, SATB2, SATL1, SAXO2, SAXO4, SAXO6, SBF2, SBNO2, SBSN, SCAF1, SCAF4,
SCAMP1, SCAMP2, SCAMP3, SCAMP5, SCAP, SCAPER, SCCPDH, SCD, SCD5, SCG2, SCG5, SCGB1A1, SCGB2B2, SCGN, SCHIP1, SCLY, SCMH1, SCML1, SCML2, SCN2A, SCN4B, SCN8A, SCO2, SCOC, SCP2,
SCTR, SCUBE1, SCUBE3, SCYL1, SDC1, SDC2, SDC3, SDF4, SDHAF1, SDHAF2, SDHAF3, SDHAF4, SDHB, SDK1, SDK2, SEC11A, SEC11C, SEC13, SEC14L1, SEC22B, SEC23B, SEC23IP, SEC61B, SECISBP2, SECISBP2L,
SECTM1, SEL1L, SEL1L3, SELENOF, SELENOM, SELENON, SELENOW, SELL, SELPLG, SEM1, SEMA3A, SEMA3B, SEMA3C, SEMA3D, SEMA3E, SEMA4A, SEMA4D, SEMA5A, SEMA5B, SEMA6A, SEMA6C, SEMA6D, SEMA7A, SEMG1, SEMG2,
SENP1, SENP3, SENP5, SEPHS1, SEPTIN1, SEPTIN10, SEPTIN11, SEPTIN2, SEPTIN3, SEPTIN6, SEPTIN9, SERAC1, SERBP1, SERINC2, SERINC5, SERP1, SERP2, SERPINB1, SERPINB8, SERPINB9, SERPINE2, SERPINE3, SERPINH1, SERTAD2, SERTM1,
SESN2, SESN3, SETBP1, SETD1B, SETD2, SETD7, SETD9, SEZ6, SEZ6L, SF3A2, SF3A3, SF3B1, SF3B2, SF3B6, SFMBT2, SFN, SFPQ, SFRP1, SFRP2, SFSWAP, SFT2D1, SFT2D2, SFT2D3, SFTA3, SFTPA1,
SFXN1, SFXN2, SFXN3, SFXN5, SGCZ, SGF29, SGIP1, SGMS1, SGMS2, SGO1, SGO2, SGPL1, SGPP1, SGPP2, SGSH, SGSM2, SGSM3, SH2B3, SH2D4B, SH2D5, SH2D6, SH2D7, SH3BGR, SH3BGRL2, SH3BGRL3,
SH3BP2, SH3BP4, SH3GL1, SH3GL2, SH3GL3, SH3GLB1, SH3PXD2A, SH3PXD2B, SH3RF2, SH3RF3, SHANK2, SHANK3, SHB, SHC1, SHC4, SHE, SHFL, SHH, SHISA2, SHISA3, SHISA4, SHISA6, SHISA9, SHISAL2A, SHLD2,
SHMT1, SHMT2, SHPK, SHROOM1, SHROOM3, SHROOM4, SIAH1, SIGIRR, SIGLEC7, SIGMAR1, SIK3, SIL1, SIM1, SIM2, SIN3A, SINHCAF, SIPA1, SIPA1L1, SIPA1L2, SIPA1L3, SIRPA, SIRT1, SIRT2, SIRT4, SIRT5,
SIRT7, SIVA1, SIX1, SIX2, SIX3, SIX5, SKA1, SKA2, SKAP1, SKAP2, SKI, SKIC3, SKIDA1, SKIL, SKOR2, SKP1, SKP2, SLA2, SLAMF9, SLC10A2, SLC10A3, SLC10A6, SLC10A7, SLC11A1, SLC12A1,
SLC12A2, SLC12A5, SLC12A9, SLC13A5, SLC15A1, SLC15A4, SLC16A1, SLC16A11, SLC16A12, SLC16A2, SLC16A3, SLC16A5, SLC16A6, SLC16A7, SLC16A8, SLC17A5, SLC17A6, SLC17A7, SLC17A9, SLC18B1, SLC1A1, SLC1A2, SLC1A3, SLC1A4, SLC1A5,
SLC1A7, SLC20A1, SLC22A11, SLC22A16, SLC22A2, SLC22A23, SLC22A3, SLC22A4, SLC22A6, SLC24A1, SLC24A3, SLC24A5, SLC25A1, SLC25A10, SLC25A11, SLC25A13, SLC25A19, SLC25A25, SLC25A29, SLC25A30, SLC25A33, SLC25A34, SLC25A35, SLC25A37, SLC25A39,
SLC25A42, SLC25A45, SLC25A48, SLC25A51, SLC25A53, SLC26A10P, SLC26A11, SLC26A4, SLC26A6, SLC27A4, SLC27A6, SLC28A1, SLC28A3, SLC29A1, SLC29A2, SLC29A3, SLC29A4, SLC2A1, SLC2A4, SLC2A4RG, SLC2A6, SLC2A9, SLC30A1, SLC30A2, SLC30A4,
SLC30A7, SLC32A1, SLC33A1, SLC33A2, SLC35B1, SLC35B2, SLC35B3, SLC35C1, SLC35D1, SLC35D3, SLC35E2B, SLC35E3, SLC35F2, SLC35F3, SLC35F4, SLC35F6, SLC35G1, SLC35G2, SLC35H1, SLC37A2, SLC37A3, SLC38A1, SLC38A12, SLC38A2, SLC38A3,
SLC38A7, SLC38A8, SLC38A9, SLC39A1, SLC39A11, SLC39A3, SLC39A5, SLC39A6, SLC39A7, SLC39A8, SLC40A1, SLC41A1, SLC41A2, SLC43A1, SLC44A1, SLC44A3, SLC45A1, SLC45A3, SLC46A1, SLC47A2, SLC48A1, SLC4A10, SLC4A2, SLC4A3, SLC50A1,
SLC51A, SLC52A1, SLC52A2, SLC5A3, SLC5A5, SLC5A7, SLC5A9, SLC60A2, SLC66A1, SLC66A1LP, SLC66A2, SLC66A3, SLC6A11, SLC6A12, SLC6A15, SLC6A17, SLC6A19, SLC6A20, SLC6A4, SLC6A6, SLC6A7, SLC6A8, SLC6A9, SLC71A1, SLC7A2,
SLC7A5, SLC7A6, SLC7A6OS, SLC8A1, SLC8B1, SLC9A1, SLC9A3, SLC9A8, SLC9D1, SLCO2A1, SLCO3A1, SLCO4A1, SLCO4C1, SLCO5A1, SLCO6A1, SLFN12, SLFN12L, SLFN13, SLFN5, SLIRP, SLIT1, SLIT2, SLIT3, SLITRK1, SLITRK2,
SLITRK3, SLITRK4, SLITRK5, SLTM, SLU7, SLX4IP, SLX9, SMAD2, SMAD3, SMAD5, SMAD6, SMARCA2, SMARCC2, SMARCD1, SMARCD2, SMARCD3, SMC1A, SMC1B, SMC3, SMCHD1, SMCO4, SMCR8, SMG5, SMG6, SMG7,
SMIM1, SMIM10, SMIM10L1, SMIM12, SMIM13, SMIM20, SMIM26, SMIM29, SMIM32, SMIM43, SMIM5, SMIM8, SMO, SMOC2, SMPD2, SMTNL2, SMURF1, SMURF2, SMYD2, SMYD3, SNAI1, SNAI3, SNAP23, SNAP25, SNAP47,
SNAP91, SNAPC2, SNAPIN, SNCA, SNCAIP, SNCB, SND1, SNED1, SNRK, SNRNP200, SNRNP70, SNRPA1, SNRPB, SNRPB2, SNRPD1, SNRPD3, SNRPF, SNTB1, SNTG1, SNTG2, SNU13, SNURF, SNX1, SNX11, SNX13,
SNX15, SNX16, SNX17, SNX2, SNX21, SNX22, SNX29, SNX32, SNX33, SNX5, SNX7, SNX8, SNX9, SOAT1, SOBP, SOCS1, SOCS2, SOCS3, SOCS4, SOCS5, SOCS6, SOCS7, SOD2, SOHLH2, SON,
SORBS1, SORBS2, SORCS1, SORL1, SOS1, SOST, SOWAHA, SOWAHD, SOX11, SOX12, SOX13, SOX14, SOX15, SOX17, SOX18, SOX2, SOX21, SOX3, SOX30, SOX4, SOX5, SOX6, SOX8, SOX9, SP110,
SP3, SP5, SP7, SP8, SP9, SPA17, SPACA6, SPACA9, SPAG1, SPAG16, SPAG17, SPAG4, SPAG6, SPAG7, SPAG9, SPARC, SPATA1, SPATA13, SPATA16, SPATA17, SPATA20, SPATA21, SPATA22, SPATA24, SPATA3,
SPATA31E1, SPATA32, SPATS2, SPCS3, SPECC1, SPEF2, SPEM1, SPEM3, SPESP1, SPG11, SPG7, SPHK2, SPIDR, SPIN1, SPIN2A, SPINDOC, SPINK2, SPIRE1, SPIRE2, SPMIP2, SPMIP3, SPMIP4, SPMIP8, SPNS2, SPOCD1,
SPOCK2, SPOCK3, SPON1, SPOP, SPOPL, SPOUT1, SPP1, SPPL2B, SPPL3, SPR, SPRED1, SPRED2, SPRED3, SPRING, SPRY1, SPRY2, SPRY4, SPRYD3, SPSB1, SPSB2, SPTAN1, SPTB, SPTBN1, SPTBN2, SPTLC3,
SQSTM1, SRARP, SRBD1, SRCAP, SRCIN1, SRD5A1, SRD5A2, SRD5A3, SREBF1, SREBF2, SREK1, SREK1IP1, SRF, SRGAP1, SRGAP3, SRI, SRL, SRM, SRMS, SRP54, SRP68, SRPK1, SRPRB, SRR, SRRD,
SRRM1, SRRM2, SRRM5, SRSF1, SRSF10, SRSF11, SRSF2, SRSF6, SRSF9, SRXN1, SS18L1, SS18L2, SSBP1, SSBP2, SSBP3, SSBP4, SSC5D, SSH2, SSH3, SSPN, SSPOP, SSR2, SSRP1, SST, SSTR2,
SSU72, SSUH2, ST13, ST14, ST18, ST3GAL1, ST3GAL3, ST3GAL4, ST6GAL1, ST6GAL2, ST6GALNAC3, ST6GALNAC5, ST6GALNAC6, ST8SIA2, ST8SIA4, ST8SIA6, STAG1, STAG2, STAM2, STAMBP, STAP2, STARD10, STARD13, STARD3, STARD7,
STARD8, STARD9, STAT1, STAT2, STAT3, STAT5A, STAT5B, STC1, STC2, STEAP3, STEAP4, STIM1, STIM2, STIP1, STK10, STK11, STK11IP, STK16, STK17B, STK24, STK25, STK26, STK3, STK31, STK32A,
STK32C, STK35, STK36, STK39, STK4, STK40, STKLD1, STMN1, STMN3, STN1, STOML1, STOML2, STON1, STON2, STOX1, STOX2, STPG2, STRA6, STRA8, STRADA, STRAP, STRIP2, STS, STT3B, STUM,
STX10, STX11, STX12, STX16, STX16-NPEPL1, STX18, STX2, STX8, STXBP2, STXBP3, STXBP4, STXBP5L, STXBP6, STYXL1, SUB1, SUCLG2, SUDS3, SUFU, SUGCT, SUGP1, SUGP2, SULF1, SULF2, SULT1B1, SULT6B1,
SUMF1, SUMO3, SUN1, SUN2, SUOX, SUPT3H, SUPT5H, SUPT7L, SUPV3L1, SURF4, SURF6, SUSD3, SUSD5, SV2B, SV2C, SVBP, SVIL, SVIP, SVOPL, SWI5, SYBU, SYCE3, SYCN, SYCP2, SYCP2L,
SYF2, SYK, SYN3, SYNC, SYNCRIP, SYNDIG1, SYNGR2, SYNJ2, SYNM, SYNPR, SYS1-DBNDD2, SYT1, SYT10, SYT13, SYT2, SYT6, SYT7, SYTL1, SYTL4, SYVN1, SZRD1, SZT2, TAAR5, TAB2, TACC2,
TACO1, TACR1, TACR2, TACR3, TACSTD2, TADA3, TAF15, TAF1D, TAF3, TAF5L, TAF6L, TAF8, TAF9, TAFA2, TAFA3, TAFA4, TAFA5, TAGLN, TAGLN2, TAL1, TALDO1, TAMALIN, TANC1, TANC2, TANGO2,
TANGO6, TANK, TAOK3, TARBP1, TARBP2, TARS1, TARS2, TAS1R1, TAS1R2, TASOR, TATDN3, TAX1BP1, TAX1BP3, TBC1D1, TBC1D10A, TBC1D16, TBC1D17, TBC1D19, TBC1D2, TBC1D20, TBC1D22A, TBC1D22B, TBC1D24, TBC1D30, TBC1D31,
TBC1D5, TBC1D7, TBC1D8, TBC1D9, TBC1D9B, TBCA, TBCB, TBCC, TBCD, TBCE, TBCEL, TBK1, TBKBP1, TBL1X, TBL1XR1, TBL2, TBP, TBPL1, TBR1, TBX10, TBX15, TBX2, TBX20, TBX22, TBX3,
TBX4, TBX5, TBXA2R, TBXAS1, TCAF1, TCEA2, TCEA3, TCEAL9, TCEANC2, TCERG1L, TCF12, TCF20, TCF21, TCF25, TCF3, TCF4, TCF7L1, TCF7L2, TCHP, TCIM, TCIRG1, TCL1A, TCP1, TCP11, TCP11L1,
TCP11L2, TCTN1, TCTN3, TDG, TDP1, TDRD1, TDRD10, TDRD12, TDRD3, TDRD5, TEAD1, TEAD3, TEAD4, TECRL, TECTB, TEDC2, TEF, TEKT1, TEKT2, TEKT3, TEKT5, TEN1, TENM2, TENM3, TENM4,
TENT2, TENT4A, TENT5B, TEPSIN, TERB1, TERT, TESC, TESK2, TESPA1, TET1, TET2, TET3, TEX14, TEX15, TEX2, TEX261, TEX264, TEX30, TEX44, TEX51, TEX52, TEX56P, TFAP2A, TFAP2B, TFAP2C,
TFAP2D, TFAP2E, TFAP4, TFB1M, TFB2M, TFDP2, TFDP3, TFE3, TFRC, TGFA, TGFB1, TGFB1I1, TGFB2, TGFBI, TGFBR3, TGFBR3L, TGFBRAP1, TGIF1, TGIF2, TGIF2-RAB5IF, TGM3, TGS1, TH, THAP10, THAP12,
THAP4, THAP5, THBD, THBS1, THBS2, THBS3, THBS4, THEM4, THEM5, THEMIS2, THNSL1, THOC1, THOC6, THRA, THRB, THSD4, THSD7A, THSD7B, THSD8, THUMPD2, TIAM1, TIAM2, TICRR, TIE1, TIGAR,
TIGD1, TIGD2, TIGD6, TIGD7, TIMELESS, TIMM10, TIMM10B, TIMM13, TIMM21, TIMM9, TIMP3, TIMP4, TINAGL1, TIPIN, TIPRL, TIRAP, TJP3, TKFC, TLCD1, TLCD4, TLCD4-RWDD3, TLCD5, TLDC2, TLE1, TLE3,
TLE4, TLK1, TLL2, TLN1, TLN2, TLNRD1, TLR2, TLR5, TLX2, TLX3, TM2D1, TM2D2, TM2D3, TM7SF2, TM9SF1, TM9SF3, TMBIM4, TMBIM6, TMC6, TMC8, TMCO4, TMCO5A, TMED2, TMED9, TMEFF2,
TMEM101, TMEM105, TMEM106B, TMEM107, TMEM108, TMEM114, TMEM120A, TMEM123, TMEM126A, TMEM127, TMEM131, TMEM131L, TMEM132A, TMEM132B, TMEM132C, TMEM132E, TMEM134, TMEM135, TMEM139, TMEM144, TMEM147, TMEM14A, TMEM14B, TMEM14C, TMEM151B,
TMEM154, TMEM161A, TMEM161B, TMEM163, TMEM165, TMEM167A, TMEM171, TMEM174, TMEM176A, TMEM178B, TMEM179B, TMEM18, TMEM181, TMEM182, TMEM183A, TMEM185B, TMEM187, TMEM198, TMEM200A, TMEM200B, TMEM200C, TMEM212, TMEM214, TMEM215, TMEM216,
TMEM217, TMEM220, TMEM222, TMEM223, TMEM229A, TMEM230, TMEM232, TMEM234, TMEM235, TMEM236, TMEM238, TMEM240, TMEM242, TMEM243, TMEM245, TMEM248, TMEM25, TMEM250, TMEM255A, TMEM256, TMEM256-PLSCR3, TMEM258, TMEM259, TMEM26, TMEM260,
TMEM267, TMEM268, TMEM273, TMEM278, TMEM35B, TMEM38B, TMEM39B, TMEM41A, TMEM41B, TMEM44, TMEM45A, TMEM47, TMEM50A, TMEM51, TMEM52, TMEM54, TMEM59, TMEM59L, TMEM60, TMEM62, TMEM63A, TMEM64, TMEM65, TMEM67, TMEM68,
TMEM69, TMEM71, TMEM72, TMEM74, TMEM74B, TMEM79, TMEM82, TMEM87A, TMEM88, TMIE, TMOD3, TMOD4, TMPO, TMPPE, TMPRSS11B, TMPRSS13, TMPRSS3, TMPRSS5, TMSB10, TMSB15A, TMSB15B, TMT1A, TMTC1, TMTC2, TMTC3,
TMX2, TMX3, TNC, TNFAIP3, TNFAIP8, TNFRSF10B, TNFRSF12A, TNFRSF13C, TNFRSF18, TNFRSF19, TNFRSF1B, TNFRSF21, TNFRSF25, TNFRSF4, TNFRSF6B, TNFSF12, TNFSF13, TNFSF4, TNFSF8, TNIP1, TNK1, TNK2, TNKS2, TNNC2, TNNI2,
TNPO1, TNPO2, TNR, TNRC18, TNRC6B, TNRC6C, TNS1, TNS3, TNS4, TOB2, TOLLIP, TOM1, TOM1L1, TOM1L2, TOMM20, TOMM20L, TOMM22, TOMM34, TOMM6, TOMM7, TOMM70, TONSL, TOP1, TOP2A, TOP3A,
TOP3B, TOPAZ1, TOPORS, TOR1AIP1, TOR1B, TOR3A, TOX, TOX2, TOX3, TP53, TP53AIP1, TP53BP2, TP53I11, TP53I3, TP53INP2, TP53TG3, TP53TG5, TP63, TP73, TPBG, TPBGL, TPGS1, TPGS2, TPI1, TPK1,
TPM1, TPM2, TPO, TPP1, TPR, TPRA1, TPRG1L, TPRKB, TPSG1, TRA2B, TRABD, TRABD2B, TRADD, TRAF2, TRAF3IP3, TRAF4, TRAF5, TRAF6, TRAJ24, TRAJ25, TRAJ26, TRAJ59, TRAK2, TRAPPC1, TRAPPC12,
TRAPPC3, TRAPPC5, TRAPPC8, TRAPPC9, TRARG1, TRDMT1, TRDN, TREM1, TRERF1, TREX2, TRH, TRHDE, TRIB2, TRIL, TRIM11, TRIM2, TRIM29, TRIM33, TRIM36, TRIM37, TRIM38, TRIM41, TRIM44, TRIM45, TRIM46,
TRIM47, TRIM48, TRIM52, TRIM59, TRIM62, TRIM64C, TRIM65, TRIM67, TRIM68, TRIM7, TRIM71, TRIM9, TRIML1, TRIO, TRIP10, TRIP13, TRIP4, TRIQK, TRIR, TRIT1, TRMT11, TRMT112, TRMT1L, TRMT2A, TRMT44,
TRMT6, TRMT61A, TRMT9B, TRMU, TRNAU1AP, TRNP1, TRPC1, TRPC3, TRPC4AP, TRPC6, TRPC7, TRPM3, TRPS1, TRPT1, TRPV2, TRPV4, TSC22D1, TSC22D4, TSEN15, TSEN2, TSEN54, TSFM, TSGA10, TSGA10IP, TSHZ3,
TSLIG1, TSLIG3A, TSN, TSNAX, TSNAX-DISC1, TSPAN1, TSPAN10, TSPAN11, TSPAN14, TSPAN15, TSPAN17, TSPAN18, TSPAN2, TSPAN3, TSPAN31, TSPAN4, TSPAN5, TSPAN9, TSPEAR, TSPOAP1, TSPYL5, TSR1, TSSC4, TSSK3, TSTD2,
TSTD3P, TTC1, TTC13, TTC14, TTC16, TTC19, TTC21B, TTC22, TTC24, TTC27, TTC28, TTC29, TTC3, TTC31, TTC34, TTC39A, TTC39B, TTC4, TTC6, TTC7A, TTC9, TTC9C, TTF2, TTI1, TTI2,
TTLL10, TTLL2, TTLL4, TTLL5, TTLL6, TTLL7, TTLL9, TTPA, TTYH2, TTYH3, TUB, TUBA1C, TUBA4A, TUBA4B, TUBB1, TUBB2A, TUBB2B, TUBD1, TUBE1, TUBG1, TUBGCP3, TUBGCP6, TUFT1, TULP3, TUSC1,
TUSC3, TUT4, TUT7, TVP23C, TWSG1, TXLNA, TXN2, TXNDC12, TXNDC15, TXNDC16, TXNDC17, TXNDC2, TXNDC5, TXNIP, TXNRD1, TYMS, TYMSOS, TYW1, TYW2, TYW3, TYW5, U2AF1, U2AF2, UACA, UAP1L1,
UBA1, UBA52, UBAC2, UBALD1, UBAP1, UBAP2L, UBC, UBD, UBE2A, UBE2B, UBE2C, UBE2D2, UBE2E1, UBE2E2, UBE2F, UBE2F-SCLY, UBE2G1, UBE2G2, UBE2H, UBE2I, UBE2J1, UBE2J2, UBE2K, UBE2L6, UBE2Q1,
UBE2R2, UBE2W, UBE3A, UBE3B, UBE3D, UBE4A, UBL4A, UBL7, UBOX5, UBQLN1, UBQLN2, UBQLN3, UBQLN4, UBR4, UBR5, UBTF, UBXN10, UBXN11, UBXN2A, UCHL1, UCHL5, UCKL1, UCP2, UEVLD, UFD1,
UFM1, UFSP1, UFSP2, UGDH, UGP2, UGT2A3, UGT2B4, UGT2B7, UGT8, UHRF2, UIMC1, ULBP1, ULBP3, ULK2, ULK3, ULK4, UMODL1, UMPS, UNC119B, UNC13B, UNC13D, UNC45A, UNC45B, UNC50, UNC5A,
UNC5B, UNC5C, UNC5D, UNC80, UNC93A, UNCX, UNG, UNKL, UPF2, UPK1A, UPK2, UPK3B, UPP2, UPRT, UQCC3, UQCC6, UQCR10, UQCRFS1, UQCRH, URB1, URM1, UROD, UROS, USE1, USF2,
USH1G, USH2A, USHBP1, USP10, USP12, USP14, USP15, USP16, USP18, USP2, USP21, USP22, USP24, USP25, USP27X, USP3, USP35, USP36, USP39, USP41P, USP42, USP44, USP45, USP47, USP48,
USP49, USP5, USP50, USP51, USP53, USP6, USP8, USPL1, UST, UTP14A, UTP15, UTP18, UTP4, UTRN, UTS2B, VAMP1, VAMP8, VANGL2, VARS1, VARS2, VASH1, VASH2, VASP, VAT1, VAT1L,
VAV2, VAV3, VAX1, VAX2, VBP1, VCAN, VCF2, VCX, VDAC1, VDAC2, VEGFB, VENTX, VEPH1, VGLL4, VIL1, VIM, VIPR1, VMA12, VMA22, VPS13B, VPS13D, VPS16, VPS18, VPS26B, VPS26C,
VPS28, VPS33A, VPS36, VPS37A, VPS37B, VPS45, VPS52, VPS72, VPS8, VPS9D1, VRK1, VRK2, VRTN, VSIG10, VSIG2, VSIR, VSNL1, VSTM2B, VSTM2L, VSX1, VTI1A, VTI1B, VWA1, VWA2, VWA3B,
VWA5B1, VWA5B2, VWA8, VWC2, VWC2L, VWCE, VXN, WAC, WASF1, WASF2, WBP1, WBP4, WDCP, WDFY1, WDHD1, WDPCP, WDR12, WDR18, WDR24, WDR25, WDR26, WDR27, WDR31, WDR35, WDR37,
WDR41, WDR43, WDR44, WDR45B, WDR5, WDR59, WDR62, WDR7, WDR70, WDR72, WDR74, WDR76, WDR86, WDR87, WDR89, WDR93, WDSUB1, WDTC1, WEE1, WFDC2, WFDC3, WFDC8, WFIKKN2, WHRN, WIPI1,
WLS, WNK3, WNK4, WNT1, WNT10A, WNT10B, WNT11, WNT2, WNT2B, WNT3, WNT3A, WNT4, WNT5B, WNT7B, WNT8A, WNT9A, WRAP73, WRN, WSB1, WSCD1, WT1, WTIP, WWC1, WWC2, WWOX,
WWP1, WWTR1, XBP1, XCL1, XIAP, XIRP2, XKR4, XKR5, XKR6, XKR7, XKR8, XKR9, XKRX, XPO4, XPO7, XRCC6, XTBD1, XXYLT1, XYLB, XYLT1, XYLT2, YAF2, YAP1, YARS1, YARS2,
YBEY, YBX1, YES1, YIF1A, YIPF1, YIPF5, YOD1, YPEL2, YRDC, YTHDC1, YTHDF1, YTHDF2, YWHAQ, YWHAZ, YY1AP1, ZAP70, ZAR1, ZAR1L, ZBED10P, ZBED11, ZBED3, ZBED4, ZBED5, ZBED8, ZBED8L,
ZBTB10, ZBTB14, ZBTB16, ZBTB17, ZBTB18, ZBTB2, ZBTB26, ZBTB32, ZBTB33, ZBTB35, ZBTB4, ZBTB40, ZBTB41, ZBTB42, ZBTB44, ZBTB46, ZBTB48, ZBTB5, ZBTB7B, ZBTB7C, ZBTB8A, ZC2HC1A, ZC3H10, ZC3H11A, ZC3H11D,
ZC3H12A, ZC3H12C, ZC3H15, ZC3H6, ZC3H7B, ZCCHC12, ZCCHC13, ZCCHC17, ZCCHC2, ZCCHC24, ZCCHC3, ZCCHC4, ZCCHC7, ZCCHC9, ZCWPW1, ZDBF2, ZDHHC11, ZDHHC11B, ZDHHC14, ZDHHC18, ZDHHC2, ZDHHC21, ZDHHC24, ZDHHC5, ZEB1,
ZEB2, ZFAND3, ZFAND4, ZFAT, ZFHX2, ZFHX3, ZFHX4, ZFP1, ZFP3, ZFP36L1, ZFP36L2, ZFP37, ZFP62, ZFP64, ZFP82, ZFP90, ZFPL1, ZFPM2, ZFR, ZFTA, ZFTRAF1, ZFYVE16, ZFYVE28, ZG16B, ZGPAT,
ZHX1, ZHX1-C8orf76, ZHX2, ZHX3, ZIC1, ZIC2, ZIC3, ZIC4, ZIC5, ZIM2, ZKSCAN8, ZMAT3, ZMAT4, ZMIZ1, ZMPSTE24, ZMYM2, ZMYM4, ZMYM5, ZMYM6, ZMYND10, ZMYND15, ZMYND19, ZMYND8, ZNF10, ZNF106,
ZNF117, ZNF14, ZNF148, ZNF154, ZNF169, ZNF174, ZNF18, ZNF184, ZNF197, ZNF212, ZNF213, ZNF214, ZNF219, ZNF23, ZNF232, ZNF236, ZNF239, ZNF250, ZNF254, ZNF256, ZNF267, ZNF268, ZNF273, ZNF277, ZNF280C,
ZNF287, ZNF292, ZNF3, ZNF300, ZNF302, ZNF316, ZNF319, ZNF32, ZNF320, ZNF326, ZNF329, ZNF334, ZNF335, ZNF337, ZNF341, ZNF343, ZNF354B, ZNF354C, ZNF362, ZNF365, ZNF366, ZNF367, ZNF384, ZNF385A, ZNF385B,
ZNF385D, ZNF398, ZNF408, ZNF41, ZNF416, ZNF423, ZNF425, ZNF426, ZNF429, ZNF433, ZNF436, ZNF438, ZNF440, ZNF445, ZNF460, ZNF462, ZNF467, ZNF469, ZNF480, ZNF483, ZNF484, ZNF485, ZNF486, ZNF487, ZNF503,
ZNF507, ZNF511, ZNF511-PRAP1, ZNF513, ZNF514, ZNF516, ZNF517, ZNF518B, ZNF519, ZNF521, ZNF524, ZNF532, ZNF544, ZNF554, ZNF569, ZNF57, ZNF570, ZNF576, ZNF578, ZNF579, ZNF582, ZNF585A, ZNF592, ZNF593, ZNF594,
ZNF606, ZNF607, ZNF608, ZNF609, ZNF611, ZNF616, ZNF621, ZNF622, ZNF629, ZNF638, ZNF639, ZNF641, ZNF644, ZNF646, ZNF649, ZNF653, ZNF654, ZNF660, ZNF664, ZNF665, ZNF668, ZNF672, ZNF674, ZNF675, ZNF682,
ZNF683, ZNF687, ZNF692, ZNF697, ZNF70, ZNF703, ZNF704, ZNF708, ZNF709, ZNF710, ZNF716, ZNF717, ZNF718, ZNF730, ZNF736, ZNF74, ZNF740, ZNF746, ZNF750, ZNF75A, ZNF763, ZNF768, ZNF77, ZNF770, ZNF771,
ZNF777, ZNF778, ZNF782, ZNF783, ZNF785, ZNF786, ZNF787, ZNF790, ZNF800, ZNF804B, ZNF805, ZNF823, ZNF827, ZNF839, ZNF845, ZNF850, ZNF860, ZNF92, ZNF93, ZNFX1, ZNRD2, ZNRF2, ZNRF4, ZPLD1, ZPR1,
ZRANB2, ZRANB3, ZSCAN1, ZSCAN10, ZSCAN2, ZSCAN25, ZSCAN29, ZSCAN30, ZSCAN32, ZSCAN9, ZSWIM2, ZSWIM3, ZSWIM6, ZSWIM7, ZSWIM9, ZYX, ZZEF1, ZZZ3
